Organism: Homo sapiens
Source: miEAA, miRWalk Organs mature

microRNAs (1):
hsa-miR-126-3p

microRNA set: Cornea
